GO term: cardiac muscle thin filament assembly
Species: Sus scrofa
Database: Gene Ontology annotations
Description: The aggregation, arrangement and bonding together of proteins to form the actin-based thin filaments of myofibrils in cardiac muscle.
Identifier: GO:0071691
Parent terms: is a actin filament organization; part of cardiac myofibril assembly
Aspect: biological process
Evidence codes: IBA biological aspect of ancestor; IEA electronic annotation

Genes annotated directly (3):
- NEB (nebulin): involved in, IBA
- NEBL (nebulette): involved in, IBA; IEA
- NRAP (nebulin related anchoring protein): involved in, IBA
